ZNF77 (zinc finger protein 77)
Homo sapiens, DoRothEA, low-confidence levels D and E

Confidence scale: A (highest, curated) to E (lowest, predicted from motifs or co-expression)

Confidence E, positive mode of regulation (51):
EXOSC2 ZNF324B ANKRD54 TIGD1 ZSCAN16 ZNF502 ZNF200 SLC25A17 UTP15 CSTF1 NOL11 ZSCAN9 ALKBH2 RRP36 NUDCD2 RSPH4A ZNF16 ERCC5 ZNF554 CCAR2 ZNF195 ZNF44 NDC1 ZSCAN25 TMEM209
GEMIN2 TGDS ZNF3 ZBTB24 ZNF57 GAR1 VPS33B POLR1C SPDYE3 OXLD1 LINS1 QTRT2 SAAL1 INTS14 ZNF7 ZBTB49 EXOSC9 ACTR5 SPRTN FBXO4 BUD13 ZNF287 SLC25A44 VMA12 SETD6
SKIC8
